3-HYDROXYANTHRANILIC ACID
Homo sapiens, DGIdb

Targets (6):
- CASP6 (caspase 6): DTC
- CASP7 (caspase 7): DTC
- CD28 (CD28 molecule): DTC
- KDM4A (lysine demethylase 4A): DTC
- PDK1 (pyruvate dehydrogenase kinase 1): DTC
- POLI (DNA polymerase iota): DTC
